# MACC1-AS1

Organism: Homo sapiens
Source: Enrichr library lncHUB lncRNA Co-Expression
Set type: genes whose expression correlates most with the named gene across public RNA-seq samples
Resource: https://amp.pharm.mssm.edu/lnchub/

Genes (100):
OCLM, NFAT5, CCDC7, SHPRH, SMG1, ZNF518A, HAPSTR1, SPMIP2, GLDC, TAS2R3, UBN2, LPP, TAS2R20, ZNF484, FSIP2, LIN7C, NEBL, MAK, NUFIP2, ARL13A, ZNF460, RLIM, VPS13C, ZNF493, PP2D1,
VPS13A, GCNT7, GPR82, ZNF678, ACTR3C, ZNF891, TAS2R30, BRWD3, PLEKHA3, LCOR, INTS6, TAS2R50, MBD5, TAS2R19, TAS2R4, TMEM161B, DGKH, TAS2R31, TRIM13, RO60, SFT2D2, WDR74, RASA2, CD200R1L, ANKRD36C,
ADAM20, TAS2R13, GDAP2, MKLN1, GLIPR1L1, SUGT1, HTR3A, SNX13, TAS2R46, SPINT4, SPDYE5, ZNF124, ANKAR, MAP3K2, SPDYE1, RBM12B, DNAJB14, KRABD5, C11orf65, SLC9C1, GPR52, KDM7A, N4BP2L2, PHC3, HRCT1,
INO80D, ZNF451, ZDHHC21, AGO3, KCNRG, HYCC2, ZBTB37, NHLRC2, OR5B12, OR10A5, ANKRD61, MACC1, PUS7L, USP45, POU5F2, ZNF283, RC3H1, VMP1, TYW5, PRSS48, PBOV1, TAS2R43, GPR18, BRWD1, OR5B2
